ZNF578 (zinc finger protein 578)
Homo sapiens, ChEA3 tissue library, hematopoietic

Content: genes co-expressed with the factor in samples of this tissue

Co-expressed genes (300):
CHST5, MTHFD2P1, GCM1, UBTFL11, MIR9-1HG, HMGN1P14, EMX2, POU2F3, CELF5, RPS3AP46, ZNF66, FAM110D, NOVA1, UBTFL9, CELF4, TRIM72, PPM1N, PPIL6, SLC25A48, RP1-296G17.3, OPRK1, OPN1MW3, HES7, HINT3, IGLV3-4,
MDGA2, CTC1, ELK2AP, AC004870.5, PCMTD1P1, GPR85, MAPKAPK5P1, IGLCOR22-2, BCDIN3D, SNX18P14, RP11-677O4.4, CNOT7P2, ZNF483, HNRNPABP1, EFR3B, OR4F16, OR4F29, RP11-43P5.1, ACTR3BP3, FGF8, CACNA1A, ANKS4B, RP11-354K4.1, CCR4, CTB-60B18.22,
DPP6, LMO3, AC083899.1, RP11-702C7.2, SDC3, ZNF75A, TMEM107, TFAP4, NIFKP4, RAC1P9, KCNK16, GBP1P1, PGBD4, PCDHB1, RP1-34L19.1, FUT2, CYP2G2P, EXOC7P1, TLCD2, GPLD1, RPL12P34, ABC7-42418200C9.1, RP11-451H23.2, RPL12P23, AC091493.1,
ENPP1, ALG14, MEIOSIN, ASS1P5, MYH7B, PTGIR, SFI1, AC004386.4, CACNA1E, CHST6, RP4-799P18.5, RP11-93O17.2, MOGAT3, FOXP2, GRIA4, KLLN, AC064850.4, FSD2, SLC29A4, RP11-707M1.1, MARVELD3, CTD-2062F14.2, PCNX2, ADRB1, LGI1,
CSKMT, RPGRIP1, LLNLF-187D8.1, RP11-451G4.2, RPLP0P2, CFAP157, RP5-875O13.6, RP5-928E24.4, ARL6IP1P2, GGT6, ZNF843, VSTM4, TFAP2C, ADAMTS18, PGLYRP2, FGF18, KCNMB4, DUX4L45, FBXO27, RP11-500M8.6, AC073150.6, HTATSF1P1, CTC-534B23.1, XKR4, TRIML2,
SSTR2, IFNL4, CDKL1, RP11-113I24.1, RPL3P8, SCUBE1, ARHGAP44, MIR1915HG, OR51A5P, MOBP, FER1L4, RP13-130D24.1, DNAL1, AC016712.1, PDGFA, RP11-628J14.1, CEACAM18, ZNF688, MS4A10, GABBR2, RNF207, SLC47A1, SYP, KCNK3, CPEB1,
CAMK2B, PIGR, YWHAQP5, SNRPGP2, PPIAL4G, GPR35, ZNF969P, PCSK6, SLC28A2, ASGR1, CA5A, RSRC1, RP11-748H22.1, C3orf70, ACTR3C, STMND1, MAS1, GFY, NEFHP1, PRSS27, TNIP3, ADAM29, TSPAN10, SH2D3A, RPL7P1,
TMC5, PLPP2, USHBP1, SOWAHB, CTRC, RIPPLY3, LDAF1, AC008686.1, LASP1NB, ZNF793, CNR2, CTB-54O9.9, RND1, RAB12, DACT3, ATP6V0D2, TAGLN2P1, FFAR4, HMGB4, ZDHHC8BP, DRAXIN, BMPR1A, TCF23, NPFFR1, SFTPC,
KLF14, TMEM130, ZNF114, SULT2A1, PDE4C, TACC2, RP11-680E19.1, TSLIG3C, CCDC142, PRKN, TNNT2, SYCP3, CYP2B7P, SPAG16, RPS2P45, ZNF527, SAMD13, SLC25A16, RERG, TUBA3C, EMCN, ALOX12P1, GALNT16, PAK3, SLC7A14,
SIX3, ST8SIA1, EMP2, RPS3AP26, HOOK2, LA16C-60G3.7, SAMD5, EYS, SCRG1, KIAA1210, C2orf92, CRB1, SPMIP5, PLA2G4C, SCN3B, ZNF280A, IQANK1, HAP1, SYNPO2L, FBXO48, ZNF382, POPDC1, GTF2IRD2, FBXW10, CA6,
HES2, TRPM4, FRG2, PGBD5, AC073065.3, SCIN, OTUD7B, RIMS2, CTD-2192J16.15, SCAND3, RP11-347C12.3, LRRC37A, GLB1L3, PCDHGA8, WTIP, CELA2A, MAST1, LCA5L, MMACHC, GTF2IRD1, HAMP, TTC16, H3C9P, KCTD19, CLBA1,
GPATCH2, PRR27, LRRC36, ASB18, SLC51A, SLC16A10, CFAP74, ST13P2, DISP2, NPHP1, CTB-147N14.7, HMGB1P39, RGS9, LRRC74BNL, RP11-529J17.5, FXYD6P3, RP11-627K11.5, RP11-17E15.1, AC005042.1, AC006499.9, AC007322.5, AC008622.1, AC008641.1, AC011380.1, AC012363.1
